Gene set: naringenin
Species: Homo sapiens
Database: Harmonizome dataset CTD Gene-Chemical Interactions
Description: A trihydroxyflavanone that is flavanone substituted by hydroxy groups at positions 5, 6 and 4'. (Chemical Entities of Biological Interest Ontology, CHEBI_50202)
Link: http://ctdbase.org/detail.go?type=chem&acc=C005273
Set type: chemical
Association: gene-chemical associations by manual literature curation
Measurement: association by literature curation

Genes (55):
AKR1C3, CYP1A1, SI, AFP, ALPL, UGT1A8, CYP19A1, G6PD, TGFB1, CYP2C9, GSR, ABCC1, SLC16A1, UGT1A1, CASP3, ABCC5, CYP1B1, SHBG, UGT1A9, PGD, SULT1A1, CYP1A2, KCNH2, HAVCR1, TNF,
AKR1C1, BAX, BCHE, UGT2B15, SLC2A1, CASP9, BCL2, ESR2, MAPK1, CYP3A4, AHR, NR1I2, NOS2, UGT1A7, ACTA2, UGT1A10, AKT1, ESR1, CAT, SULT1A3, NFKBIA, TP53, ABCC4, APP, CXCL8,
HMOX1, MAPK3, ARNT, CYCS, RELA
